Organism: Homo sapiens
Source: DisGeNET, all sources
Class: Neoplastic Process

Score below 0.1, mostly text-mined (47):
- CCND1 (cyclin D1)
- RUNX3 (RUNX family transcription factor 3)
- PIM1 (Pim-1 proto-oncogene, serine/threonine kinase)
- VEGFA (vascular endothelial growth factor A)
- BECN1 (beclin 1)
- LONP1 (lon peptidase 1, mitochondrial)
- ALK (ALK receptor tyrosine kinase)
- AQP1 (aquaporin 1 (Colton blood group))
- BCL2 (BCL2 apoptosis regulator)
- CTNNB1 (catenin beta 1)
- DHCR24 (24-dehydrocholesterol reductase)
- EGFR (epidermal growth factor receptor)
- EPHA2 (EPH receptor A2)
- CTTN (cortactin)
- ERBB2 (erb-b2 receptor tyrosine kinase 2)
- FHIT (fragile histidine triad diadenosine triphosphatase)
- FOXO3 (forkhead box O3)
- MTOR (mechanistic target of rapamycin kinase)
- SFN (stratifin)
- JAK2 (Janus kinase 2)
- KIT (KIT proto-oncogene, receptor tyrosine kinase)
- MET (MET proto-oncogene, receptor tyrosine kinase)
- MYB (MYB proto-oncogene, transcription factor)
- MYBL1 (MYB proto-oncogene like 1)
- MYC (MYC proto-oncogene, bHLH transcription factor)
- NFIB (nuclear factor I B)
- NPM1 (nucleophosmin 1)
- PIK3CA (phosphatidylinositol-4,5-bisphosphate 3-kinase catalytic subunit alpha)
- PIK3CB (phosphatidylinositol-4,5-bisphosphate 3-kinase catalytic subunit beta)
- PIK3CD (phosphatidylinositol-4,5-bisphosphate 3-kinase catalytic subunit delta)
- PIK3CG (phosphatidylinositol-4,5-bisphosphate 3-kinase catalytic subunit gamma)
- SOX2 (SRY-box transcription factor 2)
- SOX10 (SRY-box transcription factor 10)
- UBA2 (ubiquitin like modifier activating enzyme 2)
- PDPN (podoplanin)
- SMUG1 (single-strand-selective monofunctional uracil-DNA glycosylase 1)
- WWOX (WW domain containing oxidoreductase)
- CD276 (CD276 molecule)
- MINDY4 (MINDY lysine 48 deubiquitinase 4)
- MCM8 (minichromosome maintenance 8 homologous recombination repair factor)
- MIR150 (microRNA 150)
- MIR155 (microRNA 155)
- MIR205 (microRNA 205)
- MIR99A (microRNA 99a)
- MIR342 (microRNA 342)
- MIR375 (microRNA 375)
- MIR455 (microRNA 455)

Disease: Adenoid cystic carcinoma of salivary gland
UMLS: C0279751
